Organism: Homo sapiens
Source: Harmonizome dataset Pathway Commons Protein-Protein Interactions
Set type: interacting protein
Association: protein-protein associations from low-throughput or high-throughput protein-protein interaction data
Measurement: association by data aggregation

Genes (47):
- GRB2 (growth factor receptor bound protein 2)
- RPL5 (ribosomal protein L5)
- BAG6 (BAG cochaperone 6)
- NEDD8 (NEDD8 ubiquitin like modifier)
- USP7 (ubiquitin specific peptidase 7)
- TUBB3 (tubulin beta 3 class III)
- EEF2 (eukaryotic translation elongation factor 2)
- PYCR3 (pyrroline-5-carboxylate reductase 3)
- CUL7 (cullin 7)
- HNRNPUL1 (heterogeneous nuclear ribonucleoprotein U like 1)
- TP53BP1 (tumor protein p53 binding protein 1)
- TSPAN10 (tetraspanin 10)
- OLA1 (Obg like ATPase 1)
- RABGAP1 (RAB GTPase activating protein 1)
- TP53 (tumor protein p53)
- TSPYL4 (TSPY like 4)
- UBA52 (ubiquitin A-52 residue ribosomal protein fusion product 1)
- COLGALT1 (collagen beta(1-O)galactosyltransferase 1)
- CDKN2A (cyclin dependent kinase inhibitor 2A)
- YWHAG (tyrosine 3-monooxygenase/tryptophan 5-monooxygenase activation protein gamma)
- TUBB2A (tubulin beta 2A class IIa)
- MDM2 (MDM2 proto-oncogene)
- BAG2 (BAG cochaperone 2)
- COPS4 (COP9 signalosome subunit 4)
- YWHAZ (tyrosine 3-monooxygenase/tryptophan 5-monooxygenase activation protein zeta)
- CCT8 (chaperonin containing TCP1 subunit 8)
- CCT5 (chaperonin containing TCP1 subunit 5)
- TCP1 (t-complex 1)
- CCT7 (chaperonin containing TCP1 subunit 7)
- CCT4 (chaperonin containing TCP1 subunit 4)
- RBX1 (ring-box 1)
- SMG7 (SMG7 nonsense mediated mRNA decay factor)
- CCDC8 (coiled-coil domain containing 8 subunit of 3M complex)
- SKP1 (S-phase kinase associated protein 1)
- SMG5 (SMG5 nonsense mediated mRNA decay factor)
- NUDT16L1 (nudix hydrolase 16 like 1)
- CCT6A (chaperonin containing TCP1 subunit 6A)
- YWHAQ (tyrosine 3-monooxygenase/tryptophan 5-monooxygenase activation protein theta)
- TUBB (tubulin beta class I)
- PLOD3 (procollagen-lysine,2-oxoglutarate 5-dioxygenase 3)
- PPM1G (protein phosphatase, Mg2+/Mn2+ dependent 1G)
- FBXW8 (F-box and WD repeat domain containing 8)
- CUL9 (cullin 9)
- CCT2 (chaperonin containing TCP1 subunit 2)
- TRAF1 (TNF receptor associated factor 1)
- CCT3 (chaperonin containing TCP1 subunit 3)
- USP28 (ubiquitin specific peptidase 28)

Gene list: TDRD12
tudor domain containing 12.  (NCBI Entrez Gene Database, 91646)
Link: http://www.ncbi.nlm.nih.gov/gene/91646
